# nedd1

Organism: Homo sapiens
Source: Harmonizome dataset GeneRIF Biological Term Annotations
Set type: biological term
Association: gene-biological term associations from literature-supported statements describing functions of genes
Measurement: association by literature curation

neural precursor cell expressed, developmentally down-regulated 1.  (NCBI Entrez Gene Database, 121441)

Genes (7):
- TUBG1 (tubulin gamma 1)
- AURKA (aurora kinase A)
- NEK9 (NIMA related kinase 9)
- CEP57 (centrosomal protein 57)
- PLK1 (polo like kinase 1)
- CDK1 (cyclin dependent kinase 1)
- NEDD1 (NEDD1 gamma-tubulin ring complex targeting factor)
